Relations of Homo sapiens RPSAP52 in curated interaction databases, through Pathway Commons

RPSAP52 interacts with LCN1 (BioGRID) [PMID 33961781].